Organism: Homo sapiens
Source: Enrichr library ChEA 2022
Set type: target genes near binding peaks of a transcription factor in ChIP experiments
Resource: https://maayanlab.cloud/chea3/

Genes (2132):
ABLIM1, MITF, PAPPA, ADCK1, PIM1, GALK2, RGPD3, SLC35E1, IMPA2, HTT, ABTB2, DLL4, CCDC57, ASAP1, SLC2A6, SLC45A4, RABGAP1L, ASAH1, CAT, RAPGEF5, SSTR1, BCL11A, MAP3K5, TARS2, SLC11A2,
PRKCA, KCNQ5, BMF, DYRK3, RALGAPB, FBXO25, ST6GALNAC3, PRPSAP2, SSBP2, SPI1, KCTD16, NDUFC2, CACNG2, BFSP1, HBD, BSG, DLX2, SEMA4B, UCMA, SLC39A6, ELF3, TARBP1, LEPROTL1, RASA3, PPP1R12A,
SLC17A5, ICAM4, DYSF, FIGNL2, GRK5, MECOM, FGD4, OR4C46, NMT2, PLXDC2, LRP4, RNASE8, TRHR, MBNL1, CCNJL, MUC20, RCL1, PSMD9, ARIH1, IPCEF1, PCK2, UBE2O, SYF2, TSGA10, IFITM3,
GYPC, SRC, RARRES1, SACK1F, ZNF143, MANEA, NFATC2, LTBP1, TULP2, CD4, CRIP1, DSC1, GMDS, SP4, MICAL3, SEL1L, LCA5, RNF222, NCLN, PABPC1, MUC6, ERMAP, RPS6KA2, MPPE1, CTNS,
TIAM2, SETD7, ARHGEF11, TNFSF9, UBR5, XIAP, NOX5, ZFPM2, MAPKAPK2, HARBI1, GP1BA, CAPN1, TBC1D13, GNPDA2, ABCA9, DENND4A, SNAP47, IGF2R, TTLL12, GPR107, AKAP5, PPFIA3, CHST6, TINAGL1, DUSP3,
ADAMTS14, RXRG, ABCC3, USP18, FAT3, WDSUB1, IFNAR2, PLSCR5, MINK1, GATA1, LBH, AHI1, IRF2, LYN, AIG1, FDXR, ZMIZ1, GRWD1, FGF5, PPP1R14C, SLC38A10, SMS, EPGN, CRISP2, SDC3,
S1PR1, TUBAL3, PAK4, DHRS9, INCENP, POU6F2, RNF187, AFTPH, CALM1, MNDA, CALN1, NUP62CL, PTPRF, ODF1, TTC32, PRKACG, MAVS, PPHLN1, MGLL, PTPRE, SCARB1, KY, THOC2, FAM187B, MAD2L1BP,
HINT1, PDXDC1, CRP, FAR2, DCBLD2, SPTLC1, ADRA2A, SLC17A9, WDR25, CTSZ, TRAFD1, DISC1, AGPAT3, AP2B1, STXBP6, RAB30, HOOK2, ABCB5, BRCC3, AFF3, FAM110A, SLCO4C1, SRRM1, PADI4, RC3H1,
TGFBR1, CASK, SREBF2, AMPD3, TRAPPC9, SDK2, CADM2, RILP, RAPGEF4, COL12A1, FECH, CBX8, RNF170, SH3GL3, MUC13, CBR4, MPHOSPH6, MTHFD2, SLC16A10, RASAL2, KCNQ2, ATP6V1C1, ZNF79, KCNA3, PYY,
UBAP2, POLR2G, BCOR, MACROD1, BCAR3, TMEM40, GALNT10, SLC4A1AP, C2CD4A, ZNF704, SBK2, AK1, IL1RAP, HOXB1, CACNA2D3, PPM1H, FCGR2A, IL6R, PCDH9, QTMAN, HS2ST1, CLDN10, RSBN1L, UBL7, LIX1L,
PSMG4, DCTD, SLC7A6, TTLL11, MRPS24, BIN1, ANKRD33B, TRA2B, CYB5R4, KCNK3, EFCAB5, MTMR3, ENTHD1, HECW2, NDUFS2, RTN1, TCEA3, KCNQ1, RERGL, RHBDD1, INPP5F, ZNF469, ANXA4, DAGLB, RAB37,
EED, TP53INP2, KLHL24, GLB1, BOLA3, ERAP2, RNF13, CSGALNACT1, YIF1A, ABL2, GNPTAB, HYDIN, PECAM1, SIRT5, ANKRD11, PIP5K1B, ZNF335, ANKRD17, UBE2J1, PGC, RILPL1, SPIN1, LUZP1, DNAJB8, CTR9,
HSP90AB1, CIT, DRD5, IFIT3, CD8A, KCTD20, STAT5A, DNAH1, LPIN1, TSC22D1, CHID1, ZSWIM4, WAS, SLC25A30, NUDT4, PIPOX, HOXB2, GNG12, CLYBL, CDH4, NONO, DKK3, PREX2, FMN1, KALRN,
SFXN1, TRPM1, SCD, PRKAG2, HAUS6, MTHFD1L, MSH3, ACOT11, SPPL2B, NUDT5, PRDM16, PRKAR1B, CCDC97, CHST12, LRTM1, MVK, CD180, DCLK1, STON2, ACSM4, SV2C, FOSL2, ZNRF2, TMEM123, SIRT2,
PRTFDC1, SLC19A1, HSPBP1, SAA4, PTGS2, OGFOD1, SLC9A9, HPCAL1, CYLD, IL6ST, SAMD4A, ETFDH, DDIT4, TCF4, PAQR5, UNC119B, RUNX1T1, SRCAP, KLHL28, ICAM5, ITPR3, LMX1A, PRDX5, ETV6, FAM53A,
EWSR1, GPR135, NME7, CLASP2, SEC22C, MBL2, LZTFL1, ABHD6, VKORC1L1, BHLHE40, PRMT1, CCT5, SH3RF1, BRD3, HHEX, IL1R1, SFI1, CCT6B, RSAD2, GBP6, ARHGAP26, CPN2, NOS1AP, ALLC, MCHR1,
OR51B5, ELF1, C5AR1, CAMTA1, EFHD2, CUEDC1, NPR3, SPINK4, SLC10A4, F11R, STK24, MAP3K3, GOLIM4, PRKG1, FBLN2, KRT9, TSEN54, ZNF77, MTHFR, EPS15, ANO6, CENPP, KBTBD6, SMG6, SPTB,
SUMO3, FCHSD2, SDR9C7, TMEM131, SLC44A3, GATA5, LRRC27, ARHGEF18, ZBTB20, CD82, SH3GL1, RYR3, PNPLA6, SKAP1, AZIN1, CYP4F2, POGK, PDGFRL, TTC39B, ZNFX1, AFG3L2, MAP3K9, PIK3R1, ZFP36, TFDP2,
LPA, NBAS, GNB5, BACH2, ARHGEF12, KLF9, GRIN3A, CORO2B, FGD6, PPM1L, LEPR, FYN, FBXO11, PGAP2, ZNF557, TLE6, ANP32E, DYDC2, DAPK1, SLC9A5, INO80C, UBE2F, CCL25, ELOF1, IFNGR2,
VPS13B, SIGLEC12, NUDT21, FSCN1, EGR1, TSPAN5, MED9, TBC1D22B, CDK9, DLC1, FNTB, CBX3, DUSP10, PRKCQ, CA14, ADORA2B, ZNF253, FLI1, TSPAN14, ZNF521, EXOC6B, UBE2QL1, NRXN2, ARMC8, SKI,
FOXL2, DDX41, HIGD1C, SMOX, CCDC91, COX7C, FHL2, FRMD4A, PPARGC1B, HRH2, MLH3, GSN, FRAT1, BAHCC1, PLEKHA2, CRYBA4, FOXO1, IL17RA, FBXL12, NFIB, RALGAPA2, TNIP1, PWWP2B, IFNB1, RNASE3,
FSTL4, SLC25A38, LCOR, PPP3CA, BICD1, QSOX2, LDLRAD3, FNDC1, SYTL2, LNPEP, CLEC16A, DEGS1, NSMCE2, DNAJC9, SCNN1B, PPP2R1A, CSNK1A1, ZNF414, GABRR2, SP1, AKAP10, MPL, TEC, HSD17B6, BAALC,
HNRNPL, ITGA9, ADIPOQ, GRHL1, ZCCHC14, STXBP5, HMG20B, YEATS2, TUBB2B, PIGR, ATP1B1, ERRFI1, VSX1, ITGA8, BRSK1, ARID3A, MYT1L, MAX, IL18R1, SOCS3, RPAP1, NDUFAF4, OPN1LW, MTSS1, CD34,
PTPRN2, NTNG2, XPO7, ICA1, DHRSX, SMARCD2, BTRC, NUP153, STAC2, GRK7, PHLPP1, PRDM7, RAD50, CDRT4, HIF1A, SHC3, LEO1, KCNMB2, BCL2L13, CHD6, BTNL3, KSR1, ODF2L, UCK2, TXN2,
ITPR1, KIF3B, TNRC6C, PTHLH, UBE2G1, SPATS2, OR4D1, ADAM11, BTNL8, MSX1, RNF216, EPM2AIP1, BCR, ACTBL2, NEU3, RTN4R, TFRC, ZNF107, DOCK10, XKR5, CD163L1, UBAC1, PRF1, UCN3, EXTL1,
RGS13, PHF2, ANTXR2, CDC16, EMID1, TANC2, MFF, EIF5, ZNF526, CMPK2, IL13, PLXNA4, WWC2, XIRP1, ILDR2, ACVR1B, LATS1, EPC1, NIPSNAP3A, RCBTB2, WNT3, ACVR1, MYEOV, SLIT3, CRISPLD2,
CKB, LTF, MAN2A2, KLF1, OAZ2, EPS15L1, NEK6, CLIC4, TMEM120B, MB, GATA6, NENF, FUT8, SLC6A9, MLLT3, SP7, LRP1, CDYL, PRPF18, RPL29, FAM111B, XKR6, CKAP2L, RAB33B, SORD,
AGTRAP, STAU2, AASDHPPT, WEE1, RAPGEFL1, ABCC4, ADAT1, PDCD1, TMEM9B, TAF1, MRPS28, MOGAT1, FAM117A, NCOR2, CBFA2T3, TSFM, NALCN, BBS9, DCAF7, ZMYND8, CASP10, ITPKB, TRIM24, CCL18, TAGAP,
ITGA6, ANKRD1, ARNT, VCPIP1, CPB1, PLCB1, CUX1, SCRT2, CHST11, COX7A2, RGS18, UST, PWP2, RPUSD2, NEU2, ATP11A, EGFR, FOXL1, EEF1A1, MAPKBP1, ACIN1, NCK1, TBC1D24, FER1L6, JPH3,
ATL2, JARID2, TAS2R41, CKS2, CDK6, CAPN14, CRTC3, PKIG, ITM2A, ZNF396, HNF1A, PDZD8, CAP1, CHM, SCAMP2, PREX1, ERC2, TRANK1, WDR1, PAM, EIF4EBP1, ABCB10, LSG1, OGDHL, B3GNT8,
DPM3, COX16, LITAF, IQGAP2, SLC2A1, SGK1, EEIG2, CRLS1, LBR, UNC13D, CASQ1, ATP6V0A1, ANKRD6, PHACTR4, BCAS1, PTGS1, GDF3, ATP1B4, RTN2, CFDP1, LPCAT3, CTSB, AACS, LACTB, FAM135A,
HOXB3, TEX2, AOAH, ARHGAP18, AKNA, IFT81, MAPRE2, QPRT, CEP63, CLCN3, RNASE4, PLEKHF2, MSTO1, MYO18B, BPTF, DNAH17, ASXL2, ELMO1, PROS1, RTN4, KIAA0232, RCOR1, DRC4, SMU1, SLC28A3,
ATP8A2, DEFB136, TMEM233, WDR7, HNMT, PTGDR, TG, SYN3, SLC14A1, GADL1, OSBPL9, GADD45G, ABHD2, WBP4, PHACTR1, NTM, ELAVL3, PARL, ACADM, FAM111A, ADRB3, ASTN2, TMEM106A, ENO3, MRPS31,
ATP6V0A2, RNF213, STAM, CTNND1, KBTBD12, LBP, CX3CR1, IL21, CDC14A, NKX2-2, HIC1, CD302, UBASH3B, PDE10A, AHR, FAM81A, DNMT3A, VSTM1, PLD3, ZDHHC7, SLC44A2, COX5A, RFFL, ZNF829, PARD6B,
SIGLEC15, TUBGCP3, ZNF74, GRAP2, ELAVL1, ZFAND6, ABCF3, CR1, EGLN3, SESN3, ARHGAP19, BCAS3, PITPNC1, RBM20, SRP68, ANKFY1, GHSR, PIWIL3, SLC24A1, KLF7, RAMP1, TSPAN9, SLC2A8, MED10, ARMC9,
CSPG4, SLC48A1, NCOA4, MEX3B, E2F3, PLG, MANBAL, SIRT3, DHX32, SLC32A1, STXBP2, MINPP1, SH3KBP1, RGS1, TNK2, PEX5, GALNT9, TRIM47, C2CD2, IMMP2L, TRAF4, SVEP1, ADCY2, THRA, MASP1,
EMG1, DPF3, ZC3H12C, MACF1, RAB33A, DCTN6, KCND1, CTDP1, PRIMA1, GBP5, ZGLP1, ZMAT5, CRADD, NAIF1, GTF2IRD2B, RGS6, SDF2L1, CNKSR3, RBM39, KIF3C, ELP2, VBP1, MRPL1, PLXNB2, RUVBL1,
KDELR2, LAMC3, DYNC1LI1, PARP11, FSIP1, HPD, LRIG2, EFCAB8, SNX33, HYOU1, DNASE1L3, UBAC2, PLXNC1, ZNF438, NFATC1, GSTA4, SP8, SEC61A1, GALNT6, MYD88, ADCY1, RASD2, ZMAT4, UBASH3A, PNRC1,
KLF13, BCL2A1, DPYSL2, POU2F2, SH2B3, LIPC, ACTN4, SERPINB9, HPSE2, SLC2A3, TBC1D10A, MUC2, MYH9, ERN1, SLC25A32, GAN, HBE1, CHST5, MCPH1, SLC4A1, ATXN2L, EGFL7, OR2S2, CDKAL1, DAB2,
CREB3L3, TMED10, COL4A2, ARL8B, PTPN14, SIRAL2, RASSF6, HSPA12A, LACRT, ZNF784, AKAP1, CLASP1, GPR39, MOV10L1, CHSY1, UBC, ASH2L, PANK2, ASB1, KCNN3, RABGGTB, MACROD2, POLA2, PDE8A, GNA15,
CYB5B, CCDC12, NDST1, AMD1, UXS1, TRIOBP, METAP1, ANXA3, TBX1, RPRD1A, SGIP1, EGR3, AGPAT5, SF3A2, E2F2, ANO10, POLR1D, GGTLC2, IL2, IFNAR1, YWHAE, TMEM130, ABCC1, IFT172, SND1,
COG2, AKT1S1, SMTN, MRPS27, LPIN2, FURIN, KRT2, SMARCAL1, CACNB2, PRDM8, TMEM101, SCOC, FOXO3, MAML3, ZBTB48, DUSP7, PMVK, DAD1, CNTNAP2, PRMT3, RNASET2, ATR, FAM149A, BAGE, ELOVL5,
HERPUD2, GALC, CUL4A, ALDH2, TMEM51, PDCL3, LNX2, HLTF, MTAP, OLA1, JAG2, NFE2L3, HELT, PARD3, SLC26A5, PODNL1, DMXL1, FLNB, USP15, SYK, SLC40A1, FAM20B, NTSR2, SLC16A1, SNX10,
USP4, DNAJB12, IRAK2, IFRD1, ITGB2, SLC47A1, ZZEF1, RBM38, MEIS1, OR1J1, SH2D4B, RNASE7, DSTYK, NTN1, PPP2R3A, CSF3R, PTTG1, SEMA5B, WDR75, TRIAP1, TMEM38A, JUNB, TNS3, KLHDC1, ZNF148,
RHOBTB3, CD55, SRP14, ART4, CCL23, C2CD2L, LRRC8D, DUSP23, TNFAIP8, ZNF474, EVPL, UBE2W, RNF144A, GNA12, EXOC6, PARD3B, ZNF419, GPR137, EBF4, KLHL35, CACNA1D, APOBEC1, CD58, GLUL, DCAKD,
PPFIA2, CKAP5, GTF3C6, PNMT, ARFGEF1, CMTM5, PHTF2, XYLT1, SAXO6, FOXJ1, NSMCE1, PRKAB1, SAMSN1, SMAD3, AGAP1, LAPTM5, HCFC2, ALOX12, BEND7, NEUROG2, POLR3B, INPP4B, IGSF3, DGCR6, TNS1,
MYO1D, CEBPE, ITGB5, C9, ANGPT1, NPEPL1, WDR59, ST6GAL1, RPS6KA1, FER, GRIK1, COL22A1, ENDOD1, ADRB1, TTPAL, GRM4, LPAR5, GNB1L, RPS15, MCFD2, NR3C1, HSPA9, ZNF616, CDKL4, NXN,
SNAP23, GALNT7, VOPP1, RUNDC3A, NMUR1, NCF4, RPL35, CLCN4, DNAJC6, PJA2, FAM171A1, ARL15, MED13L, IL2RB, OR52A1, SLC30A6, TRIM58, SHARPIN, PITPNM2, BAD, RERE, CMIP, LRRC37A3, MRPS23, NSUN4,
MUL1, MDGA1, HES1, CDC5L, CACYBP, STIM1, ACRBP, CDCA4, TTLL10, DACT2, ERCC1, SH3BGRL2, AGTR1, NAB1, POTEA, LIPA, NFYB, CDY1, RUNX3, ERG, DAB2IP, KNDC1, CCR8, USPL1, PDK1,
PLCG2, KCNJ1, CANT1, PHF21A, MGST2, CLEC17A, ANK1, GAPVD1, GNAQ, IFIT2, IQSEC3, CCDC88B, UPB1, CDCA3, CSMD1, ITPK1, LDHB, RREB1, ZFYVE28, TMX4, HES5, MED12L, TSPAN18, DPP6, TOP1MT,
DACH1, GMPPA, DENND3, TIE1, PIP5K1C, SPEN, RECK, TMEM132B, STIM2, RYK, SIGLEC6, ANXA6, PHYH, HIVEP3, IRS1, TOMM40, PLCB3, HK1, IL15RA, PCDH7, NAV2, P4HA2, CAPN2, THADA, LOX,
SH3PXD2A, KCNQ4, IFNGR1, FRS3, OLFML3, UTRN, EHD1, F2RL1, ARV1, KLHL32, TTC33, OR51B2, GAS2L1, KAT2B, ZNF445, SOS1, ALAS1, CSF2RB, NR3C2, IL12B, ETFA, EXOC2, FHIT, SIRPD, ANGPT4,
TREM1, NEUROG1, IRX4, WIPF2, SASH3, MYO1C, TRPS1, SMYD3, JAM3, ATG10, PRKAR2B, PSMC6, OR2W3, SLC14A2, ST8SIA1, BRWD3, PCNT, SAMD12, ABCB11, KCNK16, HNF4A, CPXM1, RBMS1, SPTLC2, STARD8,
SLC11A1, PGPEP1, ATP9B, MYOM1, CD14, GDPD1, FGGY, OR51B4, PDE4DIP, NDUFV1, YPEL2, RAI1, FADS2, INHBC, PIK3C2B, GDF15, CD300LB, ZNF692, ARID3B, RNF121, CYB561, MED29, DPY19L1, FOXN3, NEUROD2,
CSMD3, RAD54L2, SLC38A2, ST6GALNAC6, DNAJC27, TRIM62, DEFB115, PGLYRP4, NCOA7, PWP1, CIC, VAMP4, MED13, DENND1A, RHOF, WASF3, RHOH, GPR37L1, FRY, SEMA6A, C1D, NME6, CACNA2D4, SPATA9, TMT1A,
RAPGEF6, STOX2, CCND3, ALS2, SCUBE1, DNAJC5B, CTDSPL, VAV2, LOXHD1, DAB1, GATM, S1PR4, BIRC6, FAM89A, PIGL, TSHZ2, ST3GAL5, GNG7, HIPK2, RFC2, PCDH1, CBX4, ATF1, TRIM13, GRHPR,
SNX4, MLPH, CYP3A43, EXOSC1, GOLGA7B, ZSWIM7, ASRGL1, RPTOR, FOXF1, LIF, INHA, APOBEC2, ADD1, PLEKHA6, PSMG1, ABHD3, ASPH, VPS18, MGAT3, HSPA13, SLC12A7, OR2AT4, HDAC6, LRRC32, TIFAB,
SLC6A12, ZBTB9, CCR1, ZNF846, OXSR1, PHB2, RAB36, POLM, PTPRD, ARL6IP6, ARF4, MORN1, REST, WFIKKN2, DOCK5, C5, ARRB1, FTH1, PALLD, ATP8A1, SNF8, PTMA, ST3GAL4, OXER1, TLE4,
CDCP2, RASSF2, JPH4, P2RX6, PRAM1, GCHFR, LDB1, KRT1, RBMS3, FZD8, CHURC1, EFR3B, HTRA3, HDAC11, SEC14L1, NBPF1, FOS, SMARCC1, PLXNA2, DHRS2, WIPF3, ZNF605, ZSCAN5A, WDR13, PLEKHO1,
TRIM63, ARHGEF6, HSPG2, DYNLRB2, GP1BB, WBP2, FNBP1, SWAP70, CD109, BBC3, MIER3, NDEL1, PES1, NEURL2, GATA2, CTNNBL1, NFYC, DLGAP1, PCGF5, COL24A1, ZBTB17, SLC18A2, MYB, KLHL3, SLC24A2,
PTK7, MSI2, TRERF1, BANF2, TNR, CLU, TIAM1, TMEM60, STAT3, RALGDS, DLD, PBX4, FBXL13, ZFAT, LPP, SYNC, AMHR2, EXOG, ITGB1, ACTB, GPR155, MECP2, FAM53B, RASSF10, UNC5A,
CR2, VENTX, SELE, MAP1LC3B2, PRTG, IGF1R, RFX2, TGM1, TIPE1, ILKAP, WDR20, CACNG6, CCRL2, RASGRP4, KCNH2, SCN10A, FES, KLF2, KIFAP3, SLC25A37, HDAC8, KRT19, GBP4, HAND1, GPR132,
ETV7, RYR2, CD2, EYS, JAKMIP3, KLF3, ASS1, NETO2, MTRF1L, ANKRD9, ASCC2, HEXIM2, AKR1E2, RANBP10, EIF3B, BCL2, MYH15, GATC, ALKBH1, PDE9A, TMEM41A, SLC24A3, SLC1A5, SPRY1, B4GALNT4,
EMCN, ST18, SH3TC2, ZNF628, SCFD2, COL27A1, IDH2, SLC28A2, DLK1, OR13D1, HPSE, CDH1, SNRNP70, STAT6, TRIP4, DKK1, CLUL1, WDR81, N4BP1, GALNTL6, TPM1, TRIM48, NOTCH2, KEL, ROR2,
RAB4A, STX1B, ROBO4, KCNE3, GPRIN2, TMEM98, FGD3, CAPZA2, TIMM10, PPA2, PRUNE2, DTNB, KLF10, CIITA, ZBTB7B, TPK1, GAB1, PRSS12, SERPINB1, GTF3C5, TRIP12, DMAP1, TMEM68, INPP5A, HADHA,
CD83, INPP5D, PLEK, SKA1, NFASC, RALGPS1, RNF19B, CYSLTR2, ARHGEF3, SORBS1, CEP135, ZSWIM6, INSR, AVEN, SNX8, STRN, EPB41, CFLAR, IKZF1, CCND1, SPTAN1, TPCN1, FCN3, ALK, DDX1,
TNPO2, MBP, TSPY4, GYPE, CISH, FBXL14, TBXAS1, COL23A1, SMG5, RGS10, RUNX1, TLK1, CAMK1D, ZBTB7A, EYA4, KIAA1217, VPS53, NFIX, RIN3, FGF23, LSM7, DHRS1, CENPF, HBB, PTCRA,
LMO2, UNC5B, RBM19, ZNF91, ITGAM, DEFB1, CHD4, NDST3, MBOAT1, CYP51A1, DNAI2, MRPL44, ANAPC2, USP50, DOCK9, MARK3, PLD6, ESRRG, PACSIN2, PRDM11, GPX1, ALDH7A1, MED15, LIPT1, TSPYL4,
PDIA4, CHIT1, WDR74, SYT6, CITED2, DHRS3, ZNF652, KLC2, PHACTR2, SIGLEC8, PLCL2, VWCE, GGA3, PTK2, ZNF254, CDH23, ACTN1, LCMT1, FBRSL1, SH2D3C, ANP32B, BTN3A2, RRBP1, TOP1, CNRIP1,
PPP2R2A, ABCA13, UBE2D3, MAD1L1, EVI5, ACSBG1, HSD17B14, PPP1R3B, COBL, DCTN4, LYST, KIF26A, CCDC60, MICAL2, NUDT9, STK10, COL5A1, ZNF219, SENP7, SLC29A1, ACSL5, UGCG, SEC22B, DAG1, ZNF175,
FREM1, ANGEL1, TGFBR2, SPATA16, DTL, PRDM4, OR6N2, SLC7A5, RAP1GAP2, LRRFIP2, SCN9A, ARB2A, RNF24, EXOC7, IL9R, FGF6, COL9A1, GALNT2, FNBP1L, SOCS1, C1QTNF9, OPRD1, PLCE1, WRNIP1, SHISA7,
JAZF1, ANKRD27, ADARB2, RBBP5, WDR70, LIMD2, CSF2, VILL, SERP2, KIF9, THBS1, RAB14, AP1M1, ZNRF1, CAPZA3, DDOST, SLC30A7, HHAT, PLCB2, HSD17B12, SFXN5, NFAM1, LRCH4, DCAF13, NOC4L,
SNN, SLC6A19, DRAM1, COQ7, ZEB2, MEF2D, RPN1, CDKN1A, PILRB, TMEM107, PTPN6, INSIG1, P2RY2, ID2, CCNH, VCL, IFNW1, TMEM54, ZNF580, CLDN7, CRYM, TXNDC5, SPATA3, UNC80, ABL1,
CHD1, GABRG1, SLFN14, PCID2, AP2A2, MAML2, GOLGA4, TNIK, CD248, AFF1, ST3GAL1, XPO4, GZMB, PPOX, C2CD4B, SLC36A1, HGSNAT, PRKRIP1, KCNA2, RAB11A, ENG, CTCF, TMEM145, DNAJC1, AKAP4,
NEUROD1, MIPEP, PIK3R6, RNF130, SYT2, NUFIP1, CCNG1, OXR1, ALDOA, PDLIM1, CTNND2, FXN, SLC26A3, CCR9, SCGB1A1, POLL, PDE4D, FBXO48, THOC1, SH3TC1, ACSF3, TSNARE1, IER5, USP36, GAL,
RPH3AL, DYNLL2, NUP35, SLC8A3, IRF2BP2, FAF1, EEIG1, TMCC1, PLAGL1, OSBPL8, PYGL, TNPO1, TXNRD2, FAIM2, KBTBD3, HERC1, CHD2, PTP4A2, CTSC, ERI3, RACGAP1, HPGD, TMEM151A, VAV3, GYS2,
VCF1, CDH19, LRRC8B, ULK3, HMGN2, LRRC37A, ELF4, AJAP1, CDK5RAP2, RSPH1, ZC3H14, FLOT2, FOXN2, SLC35A4, LHX2, DNAJB6, CD5, VPS11, SRRM4, FMOD, EPOR, SUPT4H1, LRRC43, PER3, TANC1,
KLHL18, YWHAZ, SLC7A1, WWP2, WNT11, ZP4, BSPRY, PRIM2, PGM2, VPS25, STARD13, BSDC1, LRRC17, CD200R1L, SSNA1, F2R, LIMK2, SIRPB2, KLF11, ID1, IL16, SLC44A1, CEACAM18, ERC1, C1S,
GAD1, PRKCB, VWA5A, RGS3, FRAS1, PPP2R5C, PLSCR1, NHSL3, TCHHL1, NFKBIZ, NEDD9, FAM174A, CLCN5, ACSS1, TBL1X, PPP1R9B, MYO3B, PCIF1, NICN1, PLLP, CAPZB, CHRNG, ARHGAP17, RAB6B, ZNF236,
ATXN1, FOXP1, PLEKHG3, CKLF, HYI, ARRDC4, EREG, FRMD3, CADM3, RSU1, AQP1, GFOD1, FIBCD1, ANKRD33, FBLN7, DPH5, RBM27, PLTP, ACSL1, PDE1C, HEMK1, BTG2, BAK1, MFSD1, GPR141,
DOK3, SGMS1, LAT2, HEMGN, CTNNA1, SLC20A1, ZNF141, HELQ, TXNDC2, TRIP13, GHR, CD63, RSPO4, ACSS2, DPYSL3, RAP1A, DNER, RBM15B, TUBB1, THEM4, CCDC9, SF3B5, KHDRBS1, RAB32, NUP188,
ANKRD55, AK2, RHBDL3, ZNF433, LGALS3BP, CAV2, ZNF81, HK2, BRPF3, ZNF516, CA4, OR11L1, RANBP2, SFRP5, PDIA5, SSH3, SLC4A8, LHFPL2, RBPMS, TJP2, TNFSF10, MAPK6, GFI1B, SIAH2, NUP210,
SLC2A9, ETS1, ID3, MRPS17, PPP1R15A, SEC14L2, MGAT5B, FANK1, CCR3, RAB31, UPP2, ZBTB16, SOX13, MTMR12, OR2T8, MYO1A, DUSP19, OSCP1, OPA1, ZNF446, KIT, WDR37, OBSCN, NFE2, ZFPM1,
FXYD5, NSFL1C, NUP98, CCDC33, CPOX, DEPDC1B, NTN5, DOCK7, PARVB, PLEKHG1, JAK1, ILF3, SLMAP, OSGEPL1, IL1R2, MPPED1, DNAJA2, PDIK1L, ZDHHC19, SLC39A13, SNUPN, WNT4, PAIP2B, MAPK13, NOTCH1,
DEDD2, RAB27B, PTAFR, MRPL55, GCNT2, ZFP36L2, ZCCHC8, MAN1A1, TP53I11, ZNF608, CLDN14, TRMT2B, RIN2, RAB3D, SCARF2, CHPT1, POMC, ATP2A3, SYPL1, RGS22, CCDC7, RNASE2, RPP25, SSC5D, CD300A,
PGBD2, RHAG, CASS4, PCSK6, FOSB, PIK3R5, SRP72

Set: GATA1 21571218 ChIP-Seq MEGAKARYOCYTES Human
Study: PMID:21571218
